Set: regulation of glucose metabolic process
Species: Homo sapiens
Database: Harmonizome dataset GO Biological Process Annotations 2015
Description: Any process that modulates the rate, frequency or extent of glucose metabolism. Glucose metabolic processes are the chemical reactions and pathways involving glucose, the aldohexose gluco-hexose. (Gene Ontology, GO_0010906)
Link: http://amigo.geneontology.org/amigo/term/GO:0010906
Set type: biological process

Genes (94):
DUSP12, PFKFB2, GCKR, PGAM1, WDR5, POMC, C1QTNF3, NCOA2, C1QTNF2, PPP1R3D, COX11, PHLDA2, PPP1R3G, EPM2AIP1, GSK3B, GSK3A, FOXA2, PRKN, SELENOS, STK11, PPP4R3B, TCF7L2, IRS1, GCG, IGFBP4,
ADIPOQ, LEP, PDK1, AKT2, IGF1, PHKG2, PDK3, SORBS1, FOXO1, GCGR, INS, DYRK2, ADRA1B, PTH, GNMT, IGF2, PPP1R3F, SESN2, PPARA, MTCL2, IRS2, BAD, NR3C1, GFPT1, LEPR,
MLYCD, GPLD1, C1QTNF12, IGFBP3, AKT1, KHK, SERPINA12, SIRT1, PFKFB1, PDK2, GCK, KAT2A, CLK2, RANBP2, PPP1CA, GRB10, C1QTNF1, PPP4R3A, ARPP19, INPP5K, NR1D1, KAT2B, RORC, PPP1R3B, MTOR,
FBP1, IL6, FGL1, OGT, PMAIP1, IGFBP5, PASK, RORA, PDK4, SRC, SDHAF3, PPARGC1A, PPP1CB, ENPP1, SLC35B4, PTPN2, MIDN, INSR, LCMT1
